Compound: levodopa
Species: Homo sapiens
Database: DSigDB
Evidence: approved drug, ChEMBL activity

Targets (13):
- CBX1 (chromobox 1): Potency 31622.8 nM; Potency 19952.6 nM
- KDM4A (lysine demethylase 4A): Potency 39810.7 nM
- DRD1 (dopamine receptor D1): Potency 8199.5 nM
- POLH (DNA polymerase eta): Potency 31622.8 nM
- MPHOSPH8 (M-phase phosphoprotein 8): Potency 7519.3 nM
- KDM4E (lysine demethylase 4E): Potency 12589.3 nM
- APEX1 (apurinic/apyrimidinic endodeoxyribonuclease 1): Potency 1995.3 nM
- WRN (WRN RecQ like helicase): Potency 6701.6 nM
- EHMT2 (euchromatic histone lysine methyltransferase 2): Potency 19952.6 nM; Potency 7943.3 nM
- HSD17B10 (hydroxysteroid 17-beta dehydrogenase 10): Potency 3981.1 nM; Potency 316.2 nM
- RECQL (RecQ like helicase): Potency 12589.3 nM
- POLK (DNA polymerase kappa): Potency 11917.3 nM; Potency 1000.0 nM; Potency 22387.2 nM
- POLI (DNA polymerase iota): Potency 22387.2 nM
